3'-5' DNA helicase activity (GO:0043138)
Danio rerio, FishEnrichr library GO Molecular Function 2018

Set type: genes annotated to a Gene Ontology molecular function

Genes (14):
ascc3, blm, cdc45, dhx9, ercc3, fbh1, gins1, gins2, gins4, ino80, recql, recql4, recql5, wrn
